Gene set: Anorectal atresia
Species: Homo sapiens
Database: Enrichr library Rare Diseases GeneRIF ARCHS4 Predictions
Set type: genes associated with a disease
Resource: https://www.ncbi.nlm.nih.gov/gene/about-generif

Genes (200):
ABL1 ADAMTS7 ADCY6 ADGRL1 ADGRL2 AFDN AFF4 AGAP1 AGO2 ALDH7A1 AMOTL1 AP3D1 APP ARHGAP35 ARHGEF12 ARHGEF16 ARHGEF17 ARID1A ATN1 ATXN3 BCAR1 BCL9 BMPR2 BOC CACHD1
CAMSAP3 CAPN5 CASK CCDC85C CDC42BPB CDON CDX2 CELSR2 CEP170B CGN CGNL1 CHD7 CNOT12 COL4A5 COL4A6 CREBBP CSNK1E CTNNA1 CTNND1 DAB2IP DAG1 DCHS1 DDR1 DDX17 DENND2B
DLG3 DLG5 DOCK1 DVL3 EFNB1 EFS EP300 EP400 EPHB4 EPN1 ERBB3 EXOC6B FBXL19 FGFR1 FGFR3 FOXC1 FRAS1 FZD7 GATA6 GNA11 GOLGA2P7 GPC4 GTF3C1 HCFC1 HECTD4
HEPH HERC2 HSD11B2 HUWE1 IGF2BP1 ILF3 IRS1 ITM2C KDELR1 KDM3B KIF1B KLF5 LGALS4 LGR4 LIFR LLGL1 LMTK2 LRIG1 LRIG3 LRP4 LRP5 LRP6 LRRN1 MAVS MDK
MEGF8 MID1 MLEC MMP15 MPDZ MPRIP MTCL2 MYH10 MYO1D MYORG NAV2 NCKAP1 NCOR2 NECTIN1 NEO1 NEURL1B NFE2L1 NHSL3 NLGN2 NOTCH3 NSD1 NUMA1 NXN NYNRIN PCDH1
PCDH18 PKD1P1 PLCB3 PLCG1 PLEKHG5 PLXNA1 PLXNB1 POF1B PRR12 PRR36 PRRC2A PRRC2B PRTG PTCH1 PTK7 PTMS PTPN13 PTPRF PTPRG PTPRK PTPRS RAI1 RCOR2 RERE RHBDF1
RHOBTB3 RP11-1212A22.1 RTKN SACK1H SALL1 SALL2 SASH1 SCAF1 SDK2 SELENON SEMA6A SFPQ SH3BP4 SH3D19 SH3PXD2A SH3PXD2B SHROOM3 SKI SLC22A23 SMO SNX33 SRCAP SREBF2 SRRM2 SYNGAP1
TANC1 TAOK1 TBC1D16 TEAD2 TEAD3 TJP1 TMEM98 TNRC18 TNRC6A TRRAP UBR4 VANGL2 WASF3 WDFY3 WIZ WNK2 YAP1 YLPM1 ZBTB12 ZC3H7B ZCCHC14 ZFYVE9 ZNF629 ZNF664 ZNF703
